euchromatin
Mus musculus, Gene Ontology annotations

A dispersed and relatively uncompacted form of chromatin that is in a transcription-competent conformation.

Identifier: GO:0000791
Synonyms: transcriptionally active chromatin
Parent terms: is a chromatin
Aspect: cellular component
Evidence codes: IBA biological aspect of ancestor; IDA direct assay; IEA electronic annotation; ISO sequence orthology; ISS sequence or structural similarity

Genes annotated directly (33):
- Aff4 (AF4/FMR2 family, member 4): located in, IDA PMID:22195968
- Alkbh1 (alkB homolog 1, histone H2A dioxygenase): located in, IDA PMID:18163532
- Ankrd2 (ankyrin repeat domain 2): located in, IDA PMID:17926058
- Ash2l (ASH2 like histone lysine methyltransferase complex subunit): located in, IDA (part of embryonic stem cell) PMID:22723415
- Cbx2 (chromobox 2): located in, IDA PMID:18311137
- Cecr2 (CECR2, histone acetyl-lysine reader): located in, IDA PMID:9701556
- Ctnnb1 (catenin beta 1): located in, IDA (part of embryonic stem cell; part of intestinal crypt stem cell; part of neural stem cell) PMID:22723415; IEA; ISO
- Ctr9 (CTR9 homolog, Paf1/RNA polymerase II complex component): located in, IDA PMID:19345177
- H1f1 (H1.1 linker histone, cluster member): is active in, IBA | located in, IEA; ISO
- H1f2 (H1.2 linker histone, cluster member): is active in, IBA | located in, IDA PMID:22083958; IEA; ISO
- H1f3 (H1.3 linker histone, cluster member): is active in, IBA | located in, IEA; ISO
- H1f4 (H1.4 linker histone, cluster member): is active in, IBA
- H1f5 (H1.5 linker histone, cluster member): is active in, IBA
- H3f3c (H3 histone, family 3C): located in, IDA PMID:26388943
- Hif1a (hypoxia inducible factor 1, alpha subunit): located in, IDA (part of epithelial cell of proximal tubule) PMID:25587068
- Id2 (inhibitor of DNA binding 2): located in, IDA PMID:10652346
- Jak2 (Janus kinase 2): located in, ISO; IEA
- Klf4 (Kruppel-like transcription factor 4 (gut)): located in, IDA (part of embryonic stem cell) PMID:22723415
- Myc (Myc proto-oncogene, bHLH transcription factor): located in, IDA (part of embryonic stem cell) PMID:22723415
- Myod1 (myogenic differentiation 1): located in, IDA PMID:10652346
- Polr2a (polymerase (RNA) II (DNA directed) polypeptide A): located in, IDA (part of embryonic stem cell; part of intestinal crypt stem cell) PMID:22723415
- Pou4f2 (POU domain, class 4, transcription factor 2): located in, IDA (part of adipose tissue; part of skeletal muscle tissue) PMID:26670484
- Rnf2 (ring finger protein 2): located in, IDA PMID:18311137
- Rrp1b (ribosomal RNA processing 1B): located in, IDA PMID:19710015
- Setd1a (SET domain containing 1A): located in, IDA (part of embryonic stem cell) PMID:22723415
- Setd5 (SET domain containing 5): located in, IDA PMID:31515109
- Smarca4 (SWI/SNF related, matrix associated, actin dependent regulator of chromatin, subfamily a, member 4): located in, IDA PMID:10318760
- Sp1 (trans-acting transcription factor 1): is active in, ISO
- Tcf23 (transcription factor 23): located in, IDA PMID:10652346
- Tcf7 (transcription factor 7, T cell specific): located in, IDA (part of embryonic stem cell) PMID:22723415
- Trim24 (tripartite motif-containing 24): located in, IDA PMID:10318760; IDA (part of spermatid) PMID:10525195; IDA (part of spermatogonium) PMID:10525195; IDA (part of Sertoli cell) PMID:10525195
- Trim28 (tripartite motif-containing 28): located in, IDA PMID:10562550
- Trnp1 (TMF1-regulated nuclear protein 1): colocalizes with, IDA PMID:23622239

Genes annotated directly: located in, IEA; ISO (18):
- Skic3 (SKI3 subunit of superkiller complex)
- Exosc3 (exosome component 3)
- Padi2 (peptidyl arginine deiminase, type II)
- Creb1 (cAMP responsive element binding protein 1)
- Exosc10 (exosome component 10)
- Nr1h4 (nuclear receptor subfamily 1, group H, member 4)
- H1f0 (H1.0 linker histone)
- H2az1 (H2A.Z variant histone 1)
- Exosc4 (exosome component 4)
- Jun (Jun proto-oncogene, AP-1 transcription factor subunit)
- Esr1 (estrogen receptor 1 (alpha))
- Ruvbl2 (RuvB-like AAA ATPase 2)
- Tbp (TATA box binding protein)
- H2ab1 (H2A.B variant histone 1)
- H2ab3 (H2A.B variant histone 3)
- Kmt2e (lysine (K)-specific methyltransferase 2E)
- Exosc5 (exosome component 5)
- Ice1 (interactor of little elongation complex ELL subunit 1)

Genes annotated directly: located in, ISO (12):
Gm7324, Tcf3, Rbmx, H2ab2, Cbx3, Dntt, Ogt, Ppargc1a, Prdx1, Vdr, H2al2a, Hsf1

Genes annotated directly: located in, ISS; IEA; ISO (7):
Uhrf1 Pelp1 Skic8 Zc3h8 Sirt1 Ell Ice2

Genes annotated directly: located in, ISS; ISO (5):
- Dnmt3a (DNA methyltransferase 3A)
- Bcas3 (BCAS3 microtubule associated cell migration factor)
- Rbmxl1 (RNA binding motif protein, X-linked like-1)
- Nsmf (NMDA receptor synaptonuclear signaling and neuronal migration factor)
- Psip1 (PC4 and SFRS1 interacting protein 1)
